Relations of Homo sapiens NACA4P in curated interaction databases, through Pathway Commons

NACA4P interacts with ACE2 (BioGRID) [PMID 36057605]; BCAR1 (BioGRID) [PMID 33001583]; BTF3L4 (BioGRID) [PMID 22939629]; CIT (BioGRID) [PMID 31586073]; CTNNBIP1 (IntAct/BioGRID) [PMID 17353931]; HLA-B (IntAct) [PMID 17353931]; LNX1 (BioGRID) [PMID 23718855]; RICTOR (BioGRID) [PMID 35973513]; TXLNA (IntAct/BioGRID) [PMID 21903422]; USP17L24 (IntAct) [PMID 19615732]; USP17L25 (IntAct) [PMID 19615732]; USP17L26 (IntAct) [PMID 19615732]; USP17L27 (IntAct) [PMID 19615732]; USP17L28 (IntAct) [PMID 19615732]; USP17L29 (IntAct) [PMID 19615732]; USP17L30 (IntAct) [PMID 19615732]; USP17L9P (BioGRID) [PMID 19615732].